23S rRNA (adenine(1618)-N(6))-methyltransferase activity (GO:0052907)
Mus musculus, miEAA, GO Annotations indirect mature

microRNAs (1):
- mmu-miR-324-3p
